ctcf
Homo sapiens, Harmonizome dataset GeneRIF Biological Term Annotations

CCCTC-binding factor (zinc finger protein). This gene is a member of the BORIS + CTCF gene family and encodes a transcriptional regulator protein with 11 highly conserved zinc finger (ZF) domains. This nuclear protein is able to use different combinations of the ZF domains to bind different DNA target sequences and proteins. Depending upon the context of the site, the protein can bind a histone acetyltransferase (HAT)-containing complex and function as a transcriptional activator or bind a histone deacetylase (HDAC)-containing complex and function as a transcriptional repressor. If the protein is bound to a transcriptional insulator element, it can block communication between enhancers and upstream promoters, thereby regulating imprinted expression. Mutations in this gene have been associated with invasive breast cancers, prostate cancers, and Wilms' tumors. Alternatively spliced transcript variants encoding different isoforms have been found for this gene. [provided by RefSeq, Jul 2010] (NCBI Entrez Gene Database, 10664)

Set type: biological term
Association: gene-biological term associations from literature-supported statements describing functions of genes
Measurement: association by literature curation

Genes (57):
STAG2 ERCC5 SUMO3 RASSF1 NIPBL H19 HLA-DRB1 EGFR TERT SPI1 NNAT CTCFL RB1 XIST RARRES1 SIRT6 TSIX HBB ZBTB33 KCNQ5 CTAG1B HLA-DPB1 IGF2 ERCC4 RUNX1
HLA-DQA1 TP53 FMR1 IFNG FXN HDLBP CDKN2A LMNA SRA1 EGF RBL2 SUMO2 CTCF MIR34A POLR2A IGF2R SUMO1 BCL3 TBX21 NFKB1 CBX5 IRAK2 BAX SMARCA5 IPO13
PBXIP1 ZMYND10 DDX5 STAG1 ACTB RAD21 WT1
